GO term: regulation of removal of superoxide radicals
Species: Macaca mulatta
Database: Gene Ontology annotations
Description: Any process that modulates the frequency, rate or extent of removal of superoxide radicals.
Identifier: GO:2000121
Synonyms: regulation of removal of O2-; regulation of removal of oxygen free radicals
Parent terms: is a regulation of superoxide metabolic process; is a regulation of cellular response to oxidative stress; is a regulation of response to reactive oxygen species
Regulates: regulates removal of superoxide radicals
Aspect: biological process
Evidence codes: IEA electronic annotation

Genes annotated directly: involved in, IEA (5):
ATOX1, ATP7A, CD36, GCH1, NFE2L2
